microRNA set: WP1274 cytochrome P450
Species: Mus musculus
Database: miEAA, miRWalk Pathways mature

microRNAs (5):
- mmu-miR-223-3p
- mmu-miR-26a-5p
- mmu-miR-301b-3p
- mmu-miR-30e-5p
- mmu-miR-503-5p
